# Lower limb asymmetry

Organism: Homo sapiens
Source: Human Phenotype Ontology gene annotations

A difference in length or diameter between the left and right leg.

Genes with this phenotype in their diseases (50):
- ACTB (actin beta): Becker nevus syndrome (ORPHA:64755, occasional)
- AGGF1 (angiogenic factor with G-patch and FHA domains 1): Capillary-lymphatic-venous malformation with segmental distribution (ORPHA:90308, very frequent)
- AKT1 (AKT serine/threonine kinase 1): Proteus syndrome (ORPHA:744, very frequent)
- CASZ1 (castor zinc finger 1): 1p36 deletion syndrome (ORPHA:1606, occasional)
- COL2A1 (collagen type II alpha 1 chain): Familial avascular necrosis of femoral head (ORPHA:86820, frequent); Spondylometaphyseal dysplasia, 'corner fracture' type (ORPHA:93315, occasional); Dysspondyloenchondromatosis (ORPHA:85198, very frequent)
- CRNKL1 (crooked neck pre-mRNA splicing factor 1): progressive microcephaly with simplified gyral pattern and cerebellar hypoplasia (OMIM:621436, 1/1)
- CTSK (cathepsin K): Pycnodysostosis (ORPHA:763, occasional)
- DACT1 (dishevelled binding antagonist of beta catenin 1): Townes-Brocks syndrome (ORPHA:857, occasional)
- DMP1 (dentin matrix acidic phosphoprotein 1): Autosomal recessive hypophosphatemic rickets (ORPHA:289176, very frequent)
- EBP (EBP cholestenol delta-isomerase): X-linked dominant chondrodysplasia punctata (ORPHA:35173, frequent)
- ENPP1 (ectonucleotide pyrophosphatase/phosphodiesterase 1): Autosomal recessive hypophosphatemic rickets (ORPHA:289176, very frequent)
- EXT1 (exostosin glycosyltransferase 1): Multiple osteochondromas (ORPHA:321, occasional)
- EXT2 (exostosin glycosyltransferase 2): Multiple osteochondromas (ORPHA:321, occasional)
- FN1 (fibronectin 1): Spondylometaphyseal dysplasia, 'corner fracture' type (ORPHA:93315, occasional)
- GABRD (gamma-aminobutyric acid type A receptor subunit delta): 1p36 deletion syndrome (ORPHA:1606, occasional)
- GNAQ (G protein subunit alpha q): Familial multiple nevi flammei (ORPHA:624, occasional)
- GRB10 (growth factor receptor bound protein 10): Silver-Russell syndrome due to maternal uniparental disomy of chromosome 7 (ORPHA:96182, occasional)
- H19 (H19 imprinted maternally expressed transcript): Silver-Russell syndrome due to an imprinting defect of 11p15 (ORPHA:231140, frequent)
- HSPG2 (heparan sulfate proteoglycan 2): 1p36 deletion syndrome (ORPHA:1606, occasional)
- IDH1 (isocitrate dehydrogenase (NADP(+)) 1): Ollier disease (ORPHA:296, occasional)
- IDH2 (isocitrate dehydrogenase (NADP(+)) 2): Ollier disease (ORPHA:296, occasional)
- IGF2 (insulin like growth factor 2): Silver-Russell syndrome due to an imprinting defect of 11p15 (ORPHA:231140, frequent)
- KAT6A (lysine acetyltransferase 6A): autosomal dominant intellectual disability-craniofacial anomalies-cardiac defects syndrome (OMIM:616268, 1/4)
- KCNAB2 (potassium voltage-gated channel subfamily A regulatory beta subunit 2): 1p36 deletion syndrome (ORPHA:1606, occasional)
- KRAS (KRas proto-oncogene, GTPase): oculoectodermal syndrome (OMIM:600268)
- LEMD3 (LEM domain containing 3): Buschke-Ollendorff syndrome (OMIM:166700, 1/1)
- LUZP1 (leucine zipper protein 1): 1p36 deletion syndrome (ORPHA:1606, occasional)
- MAPK1 (mitogen-activated protein kinase 1): Noonan syndrome 13 (OMIM:619087, 1/7)
- MAPRE2 (microtubule associated protein RP/EB family member 2): Multiple benign circumferential skin creases on limbs (ORPHA:2505, occasional)
- MMP23B (matrix metallopeptidase 23B): 1p36 deletion syndrome (ORPHA:1606, occasional)
- MNX1 (motor neuron and pancreas homeobox 1): Currarino syndrome (ORPHA:1552, very rare)
- MPV17 (mitochondrial inner membrane protein MPV17): mitochondrial DNA depletion syndrome 6 (hepatocerebral type) (OMIM:256810, 1/1)
- PDPN (podoplanin): 1p36 deletion syndrome (ORPHA:1606, occasional)
- PIK3CA (phosphatidylinositol-4,5-bisphosphate 3-kinase catalytic subunit alpha): CLOVES syndrome (OMIM:612918, 5/5); Segmental progressive overgrowth syndrome with fibroadipose hyperplasia (ORPHA:314662, occasional); CLOVES syndrome (ORPHA:140944, occasional); 1 more
- PORCN (porcupine O-acyltransferase): Focal dermal hypoplasia (ORPHA:2092, frequent)
- PRDM16 (PR/SET domain 16): 1p36 deletion syndrome (ORPHA:1606, occasional)
- PRKCZ (protein kinase C zeta): 1p36 deletion syndrome (ORPHA:1606, occasional)
- PTEN (phosphatase and tensin homolog): Proteus-like syndrome (ORPHA:2969, very frequent); Segmental outgrowth-lipomatosis-arteriovenous malformation-epidermal nevus syndrome (ORPHA:137608, very frequent)
- PTH1R (parathyroid hormone 1 receptor): Ollier disease (ORPHA:296, occasional)
- RERE (arginine-glutamic acid dipeptide repeats): 1p36 deletion syndrome (ORPHA:1606, occasional)
- SALL1 (spalt like transcription factor 1): Townes-Brocks syndrome (ORPHA:857, occasional)
- SATB2 (SATB homeobox 2): SATB2-associated syndrome due to a pathogenic variant (ORPHA:576283, occasional)
- SETD5 (SET domain containing 5): intellectual disability-facial dysmorphism syndrome due to SETD5 haploinsufficiency (OMIM:615761, 2/7)
- SKI (SKI proto-oncogene): 1p36 deletion syndrome (ORPHA:1606, occasional)
- SPEN (spen family transcriptional repressor): 1p36 deletion syndrome (ORPHA:1606, occasional)
- TONSL (tonsoku like, DNA repair protein): SPONASTRIME dysplasia (ORPHA:93357, occasional)
- TRPV4 (transient receptor potential cation channel subfamily V member 4): Familial avascular necrosis of femoral head (ORPHA:86820, frequent)
- TUBB (tubulin beta class I): Multiple benign circumferential skin creases on limbs (ORPHA:2505, occasional)
- UBE4B (ubiquitination factor E4B): 1p36 deletion syndrome (ORPHA:1606, occasional)
- USP9X (ubiquitin specific peptidase 9 X-linked): intellectual developmental disorder, X-linked 99, syndromic, female-restricted (OMIM:300968, 7/17)

Further genes annotated to more specific terms (1):
RASA1

Identifier: HP:0100559
Synonyms: Left and right leg differ in length or width
Parent terms: is a Abnormality of the lower limb; is a Asymmetric growth
Child terms with annotated genes: Hemihypertrophy of lower limb (2)
